RNA exonuclease activity
Danio rerio, Gene Ontology annotations

Catalysis of the sequential cleavage of mononucleotides from a free 5' or 3' terminus of an RNA molecule.

Identifier: GO:0004532
Synonyms: exoribonuclease activity
Parent terms: is a exonuclease activity; is a RNA nuclease activity
Child terms with annotated genes: RNA exonuclease activity, producing 5'-phosphomonoesters (19)
Aspect: molecular function
Evidence codes: ISS sequence or structural similarity

Genes annotated directly (1):
- cnot7 (CCR4-NOT transcription complex, subunit 7): enables, ISS

Further genes annotated to more specific terms (18):
cnot6a, cnot6l, dis3, dis3l, dis3l2, exosc10, isg20, nocta, noctb, pan2, parn, pde12, rexo2, slc52a2, toe1, usb1, xrn1, xrn2
